Relations of Homo sapiens GSTCD in curated interaction databases, through Pathway Commons

GSTCD interacts with BMP7 (BioGRID) [PMID 26186194, 33961781]; C5AR2 (IntAct/BioGRID) [PMID 28514442, 33961781]; CLNK (IntAct/BioGRID) [PMID 25814554]; CSF1R (IntAct/BioGRID) [PMID 35384245]; DAPP1 (IntAct/BioGRID) [PMID 25814554]; FZD10 (IntAct/BioGRID) [PMID 28514442, 33961781]; GPRC5D (BioGRID) [PMID 33961781]; HNF1A (BIND) [PMID 14988562]; HNF4A (BIND) [PMID 14988562]; HNRNPH1 (BioGRID) [PMID 26760575]; IFT20 (BioGRID) [PMID 33961781]; IMMP2L (IntAct/BioGRID) [PMID 31617661]; KDM1A (IntAct/BioGRID) [PMID 23455924]; KLRC4 (BioGRID) [PMID 33961781]; MAP7D3 (BioGRID) [PMID 35831314]; MMP14 (BioGRID) [PMID 33961781]; PHF19 (IntAct/BioGRID) [PMID 28514442, 33961781]; PI4KAP2 (BioGRID) [PMID 33961781]; PLA2G10 (IntAct/BioGRID) [PMID 28514442, 33961781]; PRMT6 (IntAct/BioGRID) [PMID 23455924]; STAT3 (IntAct/BioGRID) [PMID 25814554]; SUV39H2 (IntAct/BioGRID) [PMID 23455924]; TMEM178A (BioGRID) [PMID 33961781]; TNS4 (IntAct/BioGRID) [PMID 25814554]; TRIM67 (BioGRID) [PMID 36215168].
GSTCD interacts with XPO1 (BioGRID) [PMID 26673895].